SRF
Homo sapiens, miEAA, TransmiR Transcription factors precursor

microRNAs (640):
hsa-let-7a-2, hsa-mir-1-1, hsa-mir-1-2, hsa-mir-100, hsa-mir-10394, hsa-mir-10396a, hsa-mir-10398, hsa-mir-103a-1, hsa-mir-103a-2, hsa-mir-10400, hsa-mir-10525, hsa-mir-10526, hsa-mir-11181, hsa-mir-11399, hsa-mir-11401, hsa-mir-1178, hsa-mir-1180, hsa-mir-1181, hsa-mir-1184-1, hsa-mir-1199, hsa-mir-1200, hsa-mir-12114, hsa-mir-12119, hsa-mir-12124, hsa-mir-12127,
hsa-mir-12136, hsa-mir-1224, hsa-mir-1226, hsa-mir-1227, hsa-mir-1228, hsa-mir-1229, hsa-mir-1234, hsa-mir-1236, hsa-mir-1237, hsa-mir-1238, hsa-mir-1244-1, hsa-mir-1255b-2, hsa-mir-125b-1, hsa-mir-1273c, hsa-mir-1278, hsa-mir-128-1, hsa-mir-1281, hsa-mir-1287, hsa-mir-1288, hsa-mir-1290, hsa-mir-1293, hsa-mir-1301, hsa-mir-1302-10, hsa-mir-1302-11, hsa-mir-1302-2,
hsa-mir-1302-3, hsa-mir-1302-5, hsa-mir-1303, hsa-mir-1304, hsa-mir-1306, hsa-mir-1307, hsa-mir-132, hsa-mir-1322, hsa-mir-1324, hsa-mir-133a-2, hsa-mir-137, hsa-mir-138-1, hsa-mir-139, hsa-mir-140, hsa-mir-141, hsa-mir-143, hsa-mir-145, hsa-mir-1469, hsa-mir-146b, hsa-mir-1470, hsa-mir-147b, hsa-mir-148b, hsa-mir-151a, hsa-mir-153-1, hsa-mir-1537,
hsa-mir-1538, hsa-mir-1539, hsa-mir-15b, hsa-mir-16-2, hsa-mir-17, hsa-mir-181c, hsa-mir-181d, hsa-mir-184, hsa-mir-1843, hsa-mir-185, hsa-mir-186, hsa-mir-18a, hsa-mir-1908, hsa-mir-1909, hsa-mir-191, hsa-mir-1910, hsa-mir-1913, hsa-mir-1914, hsa-mir-1915, hsa-mir-192, hsa-mir-193a, hsa-mir-194-2, hsa-mir-195, hsa-mir-196a-1, hsa-mir-196b,
hsa-mir-1976, hsa-mir-199a-1, hsa-mir-199a-2, hsa-mir-19a, hsa-mir-19b-1, hsa-mir-200a, hsa-mir-200b, hsa-mir-200c, hsa-mir-202, hsa-mir-206, hsa-mir-20a, hsa-mir-21, hsa-mir-2116, hsa-mir-212, hsa-mir-214, hsa-mir-218-2, hsa-mir-22, hsa-mir-223, hsa-mir-2276, hsa-mir-2277, hsa-mir-2278, hsa-mir-2355, hsa-mir-23b, hsa-mir-24-1, hsa-mir-2682,
hsa-mir-26a-1, hsa-mir-26b, hsa-mir-27b, hsa-mir-28, hsa-mir-2861, hsa-mir-2909, hsa-mir-29b-2, hsa-mir-29c, hsa-mir-301a, hsa-mir-3064, hsa-mir-30c-1, hsa-mir-30e, hsa-mir-3115, hsa-mir-3116-2, hsa-mir-3120, hsa-mir-3121, hsa-mir-3122, hsa-mir-3127, hsa-mir-3128, hsa-mir-3130-1, hsa-mir-3130-2, hsa-mir-3131, hsa-mir-3136, hsa-mir-3137, hsa-mir-3138,
hsa-mir-3140, hsa-mir-3143, hsa-mir-3146, hsa-mir-3150a, hsa-mir-3153, hsa-mir-3155a, hsa-mir-3155b, hsa-mir-3156-1, hsa-mir-3158-1, hsa-mir-3158-2, hsa-mir-3160-1, hsa-mir-3162, hsa-mir-3164, hsa-mir-3165, hsa-mir-3167, hsa-mir-3170, hsa-mir-3175, hsa-mir-3177, hsa-mir-3178, hsa-mir-3179-1, hsa-mir-3179-2, hsa-mir-3179-3, hsa-mir-3179-4, hsa-mir-3180-1, hsa-mir-3180-2,
hsa-mir-3180-5, hsa-mir-3181, hsa-mir-3183, hsa-mir-3184, hsa-mir-3185, hsa-mir-3188, hsa-mir-3191, hsa-mir-3192, hsa-mir-3194, hsa-mir-3196, hsa-mir-3199-2, hsa-mir-32, hsa-mir-320a, hsa-mir-320b-2, hsa-mir-330, hsa-mir-335, hsa-mir-339, hsa-mir-33a, hsa-mir-342, hsa-mir-345, hsa-mir-34a, hsa-mir-3529, hsa-mir-3609, hsa-mir-3610, hsa-mir-3613,
hsa-mir-3614, hsa-mir-3615, hsa-mir-3618, hsa-mir-3648-2, hsa-mir-3649, hsa-mir-3651, hsa-mir-3652, hsa-mir-3654, hsa-mir-3655, hsa-mir-3661, hsa-mir-3662, hsa-mir-3663, hsa-mir-3675, hsa-mir-3677, hsa-mir-3678, hsa-mir-3684, hsa-mir-3714, hsa-mir-375, hsa-mir-378h, hsa-mir-378i, hsa-mir-3909, hsa-mir-3912, hsa-mir-3913-1, hsa-mir-3913-2, hsa-mir-3915,
hsa-mir-3925, hsa-mir-3928, hsa-mir-3938, hsa-mir-3939, hsa-mir-3940, hsa-mir-3941, hsa-mir-3943, hsa-mir-3944, hsa-mir-3960, hsa-mir-3972, hsa-mir-3978, hsa-mir-423, hsa-mir-425, hsa-mir-4254, hsa-mir-4256, hsa-mir-4260, hsa-mir-4263, hsa-mir-4267, hsa-mir-4274, hsa-mir-4287, hsa-mir-429, hsa-mir-4295, hsa-mir-4297, hsa-mir-4308, hsa-mir-4320,
hsa-mir-4323, hsa-mir-4324, hsa-mir-4326, hsa-mir-4424, hsa-mir-4434, hsa-mir-4435-1, hsa-mir-4435-2, hsa-mir-4436b-1, hsa-mir-4440, hsa-mir-4443, hsa-mir-4444-1, hsa-mir-4447, hsa-mir-4448, hsa-mir-4453, hsa-mir-4473, hsa-mir-4474, hsa-mir-4478, hsa-mir-4479, hsa-mir-4481, hsa-mir-4482, hsa-mir-4485, hsa-mir-449a, hsa-mir-449b, hsa-mir-449c, hsa-mir-4500,
hsa-mir-4503, hsa-mir-4505, hsa-mir-4506, hsa-mir-4508, hsa-mir-4511, hsa-mir-4512, hsa-mir-4513, hsa-mir-4515, hsa-mir-4517, hsa-mir-4519, hsa-mir-4522, hsa-mir-4523, hsa-mir-4525, hsa-mir-4530, hsa-mir-4531, hsa-mir-4535, hsa-mir-454, hsa-mir-455, hsa-mir-4637, hsa-mir-4638, hsa-mir-4640, hsa-mir-4642, hsa-mir-4644, hsa-mir-4646, hsa-mir-4647,
hsa-mir-4650-1, hsa-mir-4651, hsa-mir-4652, hsa-mir-4655, hsa-mir-4656, hsa-mir-4657, hsa-mir-4660, hsa-mir-4663, hsa-mir-4664, hsa-mir-4665, hsa-mir-4666a, hsa-mir-4667, hsa-mir-4671, hsa-mir-4672, hsa-mir-4677, hsa-mir-4680, hsa-mir-4681, hsa-mir-4686, hsa-mir-4687, hsa-mir-4688, hsa-mir-4690, hsa-mir-4691, hsa-mir-4695, hsa-mir-4706, hsa-mir-4714,
hsa-mir-4720, hsa-mir-4721, hsa-mir-4723, hsa-mir-4724, hsa-mir-4726, hsa-mir-4727, hsa-mir-4728, hsa-mir-4729, hsa-mir-4730, hsa-mir-4731, hsa-mir-4736, hsa-mir-4738, hsa-mir-4739, hsa-mir-4741, hsa-mir-4743, hsa-mir-4744, hsa-mir-4745, hsa-mir-4748, hsa-mir-4749, hsa-mir-4750, hsa-mir-4754, hsa-mir-4755, hsa-mir-4756, hsa-mir-4757, hsa-mir-4761,
hsa-mir-4764, hsa-mir-4765, hsa-mir-4766, hsa-mir-4771-1, hsa-mir-4771-2, hsa-mir-4777, hsa-mir-4779, hsa-mir-4781, hsa-mir-4782, hsa-mir-4784, hsa-mir-4786, hsa-mir-4787, hsa-mir-4793, hsa-mir-4798, hsa-mir-4801, hsa-mir-497, hsa-mir-4999, hsa-mir-499a, hsa-mir-5001, hsa-mir-5002, hsa-mir-5003, hsa-mir-5004, hsa-mir-5006, hsa-mir-5009, hsa-mir-5047,
hsa-mir-5087, hsa-mir-5088, hsa-mir-5089, hsa-mir-5091, hsa-mir-5092, hsa-mir-5094, hsa-mir-5187, hsa-mir-5191, hsa-mir-5194, hsa-mir-521-1, hsa-mir-522, hsa-mir-544b, hsa-mir-548a-3, hsa-mir-548aa-2, hsa-mir-548ac, hsa-mir-548ak, hsa-mir-548ar, hsa-mir-548ay, hsa-mir-548d-2, hsa-mir-548e, hsa-mir-548f-1, hsa-mir-548f-5, hsa-mir-548j, hsa-mir-548n, hsa-mir-548o-2,
hsa-mir-548q, hsa-mir-548s, hsa-mir-548u, hsa-mir-548v, hsa-mir-551a, hsa-mir-554, hsa-mir-5571, hsa-mir-558, hsa-mir-5581, hsa-mir-5585, hsa-mir-559, hsa-mir-561, hsa-mir-562, hsa-mir-567, hsa-mir-568, hsa-mir-5680, hsa-mir-569, hsa-mir-5690, hsa-mir-5692c-2, hsa-mir-5695, hsa-mir-5697, hsa-mir-5698, hsa-mir-5700, hsa-mir-5703, hsa-mir-5704,
hsa-mir-5708, hsa-mir-576, hsa-mir-5787, hsa-mir-580, hsa-mir-583, hsa-mir-584, hsa-mir-585, hsa-mir-588, hsa-mir-589, hsa-mir-592, hsa-mir-593, hsa-mir-595, hsa-mir-597, hsa-mir-601, hsa-mir-604, hsa-mir-6068, hsa-mir-607, hsa-mir-6070, hsa-mir-608, hsa-mir-6080, hsa-mir-6081, hsa-mir-6083, hsa-mir-6084, hsa-mir-609, hsa-mir-611,
hsa-mir-6125, hsa-mir-6133, hsa-mir-614, hsa-mir-615, hsa-mir-6165, hsa-mir-619, hsa-mir-620, hsa-mir-623, hsa-mir-624, hsa-mir-625, hsa-mir-628, hsa-mir-629, hsa-mir-630, hsa-mir-632, hsa-mir-635, hsa-mir-636, hsa-mir-637, hsa-mir-638, hsa-mir-639, hsa-mir-640, hsa-mir-641, hsa-mir-647, hsa-mir-6504, hsa-mir-6505, hsa-mir-6508,
hsa-mir-6511a-1, hsa-mir-6511a-2, hsa-mir-6511a-3, hsa-mir-6511a-4, hsa-mir-6511b-2, hsa-mir-6512, hsa-mir-6513, hsa-mir-6514, hsa-mir-6516, hsa-mir-652, hsa-mir-658, hsa-mir-659, hsa-mir-661, hsa-mir-663a, hsa-mir-6722, hsa-mir-6728, hsa-mir-6729, hsa-mir-6730, hsa-mir-6732, hsa-mir-6738, hsa-mir-6739, hsa-mir-6740, hsa-mir-6743, hsa-mir-6745, hsa-mir-6748,
hsa-mir-6751, hsa-mir-6752, hsa-mir-6753, hsa-mir-6755, hsa-mir-6756, hsa-mir-6757, hsa-mir-6758, hsa-mir-6759, hsa-mir-6760, hsa-mir-6762, hsa-mir-6765, hsa-mir-6766, hsa-mir-6769a, hsa-mir-6770-1, hsa-mir-6770-2, hsa-mir-6772, hsa-mir-6773, hsa-mir-6776, hsa-mir-6778, hsa-mir-6780b, hsa-mir-6781, hsa-mir-6782, hsa-mir-6784, hsa-mir-6785, hsa-mir-6787,
hsa-mir-6789, hsa-mir-6793, hsa-mir-6794, hsa-mir-6796, hsa-mir-6797, hsa-mir-6798, hsa-mir-6800, hsa-mir-6801, hsa-mir-6802, hsa-mir-6803, hsa-mir-6804, hsa-mir-6806, hsa-mir-6809, hsa-mir-6810, hsa-mir-6812, hsa-mir-6813, hsa-mir-6814, hsa-mir-6815, hsa-mir-6816, hsa-mir-6817, hsa-mir-6818, hsa-mir-6819, hsa-mir-6820, hsa-mir-6822, hsa-mir-6823,
hsa-mir-6824, hsa-mir-6825, hsa-mir-6826, hsa-mir-6828, hsa-mir-6829, hsa-mir-6831, hsa-mir-6832, hsa-mir-6838, hsa-mir-6840, hsa-mir-6842, hsa-mir-6843, hsa-mir-6844, hsa-mir-6847, hsa-mir-6848, hsa-mir-6849, hsa-mir-6850, hsa-mir-6851, hsa-mir-6852, hsa-mir-6853, hsa-mir-6855, hsa-mir-6856, hsa-mir-6859-1, hsa-mir-6859-3, hsa-mir-6860, hsa-mir-6862-1,
hsa-mir-6862-2, hsa-mir-6864, hsa-mir-6865, hsa-mir-6866, hsa-mir-6867, hsa-mir-6868, hsa-mir-6871, hsa-mir-6872, hsa-mir-6874, hsa-mir-6876, hsa-mir-6877, hsa-mir-6878, hsa-mir-6879, hsa-mir-6880, hsa-mir-6884, hsa-mir-6886, hsa-mir-6887, hsa-mir-6889, hsa-mir-6892, hsa-mir-6893, hsa-mir-7107, hsa-mir-7109, hsa-mir-7111, hsa-mir-7113, hsa-mir-7150,
hsa-mir-7153, hsa-mir-7154, hsa-mir-7157, hsa-mir-7161, hsa-mir-759, hsa-mir-761, hsa-mir-762, hsa-mir-770, hsa-mir-7843, hsa-mir-7845, hsa-mir-7847, hsa-mir-7850, hsa-mir-7851, hsa-mir-7854, hsa-mir-7855, hsa-mir-7974, hsa-mir-7976, hsa-mir-7978, hsa-mir-8064, hsa-mir-8072, hsa-mir-8075, hsa-mir-8077, hsa-mir-873, hsa-mir-876, hsa-mir-877,
hsa-mir-9-1, hsa-mir-9-2, hsa-mir-9-3, hsa-mir-92a-1, hsa-mir-92b, hsa-mir-933, hsa-mir-937, hsa-mir-938, hsa-mir-939, hsa-mir-940, hsa-mir-943, hsa-mir-9898, hsa-mir-9900, hsa-mir-9985, hsa-mir-9986
